Compound: JNJ-28312141
Species: Homo sapiens
Database: DSigDB
Evidence: kinase inhibitor profiling, Kinome Scan panel

Targets (100):
- AAK1 (AP2 associated kinase 1): Kd 520.0 nM
- ABL1 (ABL proto-oncogene 1, non-receptor tyrosine kinase): Kd 440.0 nM; Kd 340.0 nM; Kd 930.0 nM; Kd 280.0 nM
- ACVR1 (activin A receptor type 1): Kd 390.0 nM
- ACVR1B (activin A receptor type 1B): Kd 10.0 nM
- ALK (ALK receptor tyrosine kinase): Kd 840.0 nM
- AXL (AXL receptor tyrosine kinase): Kd 5.3 nM
- BLK (BLK proto-oncogene, Src family tyrosine kinase): Kd 11.0 nM
- BMP2K (BMP2 inducible kinase): Kd 140.0 nM
- BMPR1B (bone morphogenetic protein receptor type 1B): Kd 370.0 nM
- BMPR2 (bone morphogenetic protein receptor type 2): Kd 310.0 nM
- BMX (BMX non-receptor tyrosine kinase): Kd 780.0 nM
- BTK (Bruton tyrosine kinase): Kd 77.0 nM
- CHEK1 (checkpoint kinase 1): Kd 9.9 nM
- CLK1 (CDC like kinase 1): Kd 900.0 nM
- CLK2 (CDC like kinase 2): Kd 940.0 nM
- CSF1R (colony stimulating factor 1 receptor): Kd 3.2 nM
- DDR1 (discoidin domain receptor tyrosine kinase 1): Kd 9.4 nM
- DDR2 (discoidin domain receptor tyrosine kinase 2): Kd 100.0 nM
- DSTYK (dual serine/threonine and tyrosine protein kinase): Kd 740.0 nM
- EGFR (epidermal growth factor receptor): Kd 240.0 nM
- EIF2AK4 (eukaryotic translation initiation factor 2 alpha kinase 4): Kd 81.0 nM
- FER (FER tyrosine kinase): Kd 120.0 nM
- FGR (FGR proto-oncogene, Src family tyrosine kinase): Kd 220.0 nM
- FLT1 (fms related receptor tyrosine kinase 1): Kd 53.0 nM
- FLT3 (fms related receptor tyrosine kinase 3): Kd 4.2 nM; Kd 78.0 nM; Kd 13.0 nM; Kd 1.5 nM
- FLT4 (fms related receptor tyrosine kinase 4): Kd 700.0 nM
- FYN (FYN proto-oncogene, Src family tyrosine kinase): Kd 340.0 nM
- GAK (cyclin G associated kinase): Kd 870.0 nM
- GRK7 (G protein-coupled receptor kinase 7): Kd 820.0 nM
- GSK3A (glycogen synthase kinase 3 alpha): Kd 380.0 nM
- GSK3B (glycogen synthase kinase 3 beta): Kd 720.0 nM
- INSR (insulin receptor): Kd 330.0 nM
- IRAK1 (interleukin 1 receptor associated kinase 1): Kd 220.0 nM
- IRAK4 (interleukin 1 receptor associated kinase 4): Kd 860.0 nM
- ITK (IL2 inducible T cell kinase): Kd 490.0 nM
- JAK1 (Janus kinase 1): Kd 140.0 nM; Kd 200.0 nM
- JAK2 (Janus kinase 2): Kd 9.9 nM
- JAK3 (Janus kinase 3): Kd 18.0 nM
- KDR (kinase insert domain receptor): Kd 460.0 nM
- KIT (KIT proto-oncogene, receptor tyrosine kinase): Kd 3.6 nM; Kd 39.0 nM; Kd 6.0 nM; Kd 2.3 nM
- LCK (LCK proto-oncogene, Src family tyrosine kinase): Kd 180.0 nM
- LRRK2 (leucine rich repeat kinase 2): Kd 190.0 nM; Kd 370.0 nM
- MAP2K1 (mitogen-activated protein kinase kinase 1): Kd 200.0 nM
- MAP2K2 (mitogen-activated protein kinase kinase 2): Kd 420.0 nM
- MAP2K3 (mitogen-activated protein kinase kinase 3): Kd 360.0 nM
- MAP2K5 (mitogen-activated protein kinase kinase 5): Kd 99.0 nM
- MAP3K12 (mitogen-activated protein kinase kinase kinase 12): Kd 330.0 nM
- MAP3K13 (mitogen-activated protein kinase kinase kinase 13): Kd 210.0 nM
- MAP3K19 (mitogen-activated protein kinase kinase kinase 19): Kd 39.0 nM
- MAP3K2 (mitogen-activated protein kinase kinase kinase 2): Kd 86.0 nM
- MAP3K3 (mitogen-activated protein kinase kinase kinase 3): Kd 220.0 nM
- MAP3K7 (mitogen-activated protein kinase kinase kinase 7): Kd 7.2 nM
- MAP4K1 (mitogen-activated protein kinase kinase kinase kinase 1): Kd 370.0 nM
- MAP4K2 (mitogen-activated protein kinase kinase kinase kinase 2): Kd 65.0 nM
- MAP4K3 (mitogen-activated protein kinase kinase kinase kinase 3): Kd 210.0 nM
- MAP4K4 (mitogen-activated protein kinase kinase kinase kinase 4): Kd 140.0 nM
- MAP4K5 (mitogen-activated protein kinase kinase kinase kinase 5): Kd 360.0 nM
- MAPK10 (mitogen-activated protein kinase 10): Kd 240.0 nM
- MAPK8 (mitogen-activated protein kinase 8): Kd 830.0 nM
- MERTK (MER proto-oncogene, tyrosine kinase): Kd 86.0 nM
- MET (MET proto-oncogene, receptor tyrosine kinase): Kd 670.0 nM
- MINK1 (misshapen like kinase 1): Kd 81.0 nM
- MYLK (myosin light chain kinase): Kd 590.0 nM
- MYLK4 (myosin light chain kinase family member 4): Kd 870.0 nM
- NTRK1 (neurotrophic receptor tyrosine kinase 1): Kd 56.0 nM
- NTRK2 (neurotrophic receptor tyrosine kinase 2): Kd 120.0 nM
- NTRK3 (neurotrophic receptor tyrosine kinase 3): Kd 68.0 nM
- NUAK2 (NUAK family kinase 2): Kd 130.0 nM
- PAK3 (p21 (RAC1) activated kinase 3): Kd 370.0 nM
- PAK5 (p21 (RAC1) activated kinase 5): Kd 410.0 nM
- PDGFRA (platelet derived growth factor receptor alpha): Kd 27.0 nM
- PDGFRB (platelet derived growth factor receptor beta): Kd 28.0 nM
- PHKG1 (phosphorylase kinase catalytic subunit gamma 1): Kd 590.0 nM
- PIM2 (Pim-2 proto-oncogene, serine/threonine kinase): Kd 620.0 nM
- PIP5K1A (phosphatidylinositol-4-phosphate 5-kinase type 1 alpha): Kd 590.0 nM
- PLK4 (polo like kinase 4): Kd 31.0 nM
- PRKAA1 (protein kinase AMP-activated catalytic subunit alpha 1): Kd 200.0 nM
- PRKAA2 (protein kinase AMP-activated catalytic subunit alpha 2): Kd 4.1 nM
- PRKD1 (protein kinase D1): Kd 420.0 nM
- PRKD2 (protein kinase D2): Kd 320.0 nM
- PRKD3 (protein kinase D3): Kd 480.0 nM
- PTK2B (protein tyrosine kinase 2 beta): Kd 760.0 nM
- RET (ret proto-oncogene): Kd 0.83 nM; Kd 1.2 nM; Kd 9.2 nM; Kd 6.4 nM
- RIPK1 (receptor interacting serine/threonine kinase 1): Kd 240.0 nM
- RPS6KA3 (ribosomal protein S6 kinase A3): Kd 440.0 nM
- SIK2 (salt inducible kinase 2): Kd 400.0 nM
- SLK (STE20 like kinase): Kd 720.0 nM
- STK16 (serine/threonine kinase 16): Kd 18.0 nM
- STK17A (serine/threonine kinase 17a): Kd 270.0 nM
- STK3 (serine/threonine kinase 3): Kd 160.0 nM
- STK33 (serine/threonine kinase 33): Kd 780.0 nM
- STK4 (serine/threonine kinase 4): Kd 48.0 nM
- TBK1 (TANK binding kinase 1): Kd 470.0 nM
- TNIK (TRAF2 and NCK interacting kinase): Kd 150.0 nM
- TNK2 (tyrosine kinase non receptor 2): Kd 870.0 nM
- TTK (TTK protein kinase): Kd 34.0 nM
- TYK2 (tyrosine kinase 2): Kd 470.0 nM; Kd 5.8 nM
- ULK2 (unc-51 like autophagy activating kinase 2): Kd 450.0 nM
- ULK3 (unc-51 like kinase 3): Kd 900.0 nM
- YES1 (YES proto-oncogene 1, Src family tyrosine kinase): Kd 430.0 nM
